# bradykinin catabolic process (GO:0010815)

Organism: Homo sapiens
Source: miEAA, GO Annotations indirect mature

microRNAs (130):
- hsa-miR-1-3p
- hsa-miR-1-5p
- hsa-miR-1197
- hsa-miR-122-5p
- hsa-miR-1236-3p
- hsa-miR-124-3p
- hsa-miR-1277-5p
- hsa-miR-1296-3p
- hsa-miR-1304-3p
- hsa-miR-143-5p
- hsa-miR-149-3p
- hsa-miR-155-5p
- hsa-miR-1827
- hsa-miR-1908-5p
- hsa-miR-1910-3p
- hsa-miR-194-3p
- hsa-miR-198
- hsa-miR-203b-3p
- hsa-miR-2110
- hsa-miR-214-5p
- hsa-miR-215-3p
- hsa-miR-2276-3p
- hsa-miR-2355-5p
- hsa-miR-2467-3p
- hsa-miR-2682-3p
- hsa-miR-26b-5p
- hsa-miR-3065-5p
- hsa-miR-3116
- hsa-miR-3135b
- hsa-miR-3153
- hsa-miR-3176
- hsa-miR-3197
- hsa-miR-335-5p
- hsa-miR-3529-3p
- hsa-miR-3612
- hsa-miR-3617-5p
- hsa-miR-3652
- hsa-miR-3657
- hsa-miR-3663-5p
- hsa-miR-3679-3p
- hsa-miR-378a-5p
- hsa-miR-3922-3p
- hsa-miR-4270
- hsa-miR-4271
- hsa-miR-4422
- hsa-miR-4430
- hsa-miR-4441
- hsa-miR-4481
- hsa-miR-4505
- hsa-miR-4510
- hsa-miR-455-3p
- hsa-miR-4635
- hsa-miR-4649-3p
- hsa-miR-4669
- hsa-miR-4680-5p
- hsa-miR-4687-3p
- hsa-miR-4695-3p
- hsa-miR-4723-5p
- hsa-miR-4725-3p
- hsa-miR-4728-5p
- hsa-miR-4745-5p
- hsa-miR-4755-3p
- hsa-miR-4757-5p
- hsa-miR-4772-3p
- hsa-miR-4787-5p
- hsa-miR-484
- hsa-miR-488-3p
- hsa-miR-491-5p
- hsa-miR-500b-3p
- hsa-miR-504-3p
- hsa-miR-5094
- hsa-miR-513a-5p
- hsa-miR-551b-5p
- hsa-miR-5693
- hsa-miR-5698
- hsa-miR-572
- hsa-miR-5787
- hsa-miR-6077
- hsa-miR-6127
- hsa-miR-6129
- hsa-miR-6130
- hsa-miR-6131
- hsa-miR-6133
- hsa-miR-641
- hsa-miR-6499-3p
- hsa-miR-650
- hsa-miR-6511a-5p
- hsa-miR-6514-3p
- hsa-miR-6516-5p
- hsa-miR-661
- hsa-miR-663a
- hsa-miR-665
- hsa-miR-6722-5p
- hsa-miR-6728-3p
- hsa-miR-6733-5p
- hsa-miR-6736-3p
- hsa-miR-6739-5p
- hsa-miR-6744-3p
- hsa-miR-6747-3p
- hsa-miR-6754-5p
- hsa-miR-6765-5p
- hsa-miR-6773-3p
- hsa-miR-6780b-5p
- hsa-miR-6781-3p
- hsa-miR-6785-5p
- hsa-miR-6787-3p
- hsa-miR-6787-5p
- hsa-miR-6793-3p
- hsa-miR-6807-5p
- hsa-miR-6811-3p
- hsa-miR-6817-3p
- hsa-miR-6825-5p
- hsa-miR-6840-3p
- hsa-miR-6842-3p
- hsa-miR-6849-3p
- hsa-miR-6870-5p
- hsa-miR-6872-3p
- hsa-miR-6873-5p
- hsa-miR-6878-3p
- hsa-miR-6879-3p
- hsa-miR-6883-5p
- hsa-miR-6890-3p
- hsa-miR-7-5p
- hsa-miR-7111-5p
- hsa-miR-7114-5p
- hsa-miR-7153-3p
- hsa-miR-7158-3p
- hsa-miR-7974
- hsa-miR-877-3p
- hsa-miR-889-5p
